Organism: Homo sapiens
Source: Harmonizome dataset Heiser et al., PNAS, 2011 Cell Line Gene Expression Profiles (part 1 of 2)
Set type: cell line
Association: gene-cell line associations by differential expression of gene across cell lines
Measurement: gene expression by microarray

High expression (1872):
ZNF334, NPY1R, TCL6, KCNF1, IGHG3, BAIAP3, GRIK1, GREM2, SPAG6, KISS1R, CARTPT, NPY5R, CACNA1H, IGHG4, KCTD6, BRD1, PPIL2, PTGER3, KRT32, ARF6, SCUBE3, RABL2B, CHFR, ARSA, DRC4,
MAX, IGHG2, RABL2A, PNCK, LRRIQ1, SPEF1, PPP2R5E, JAK2, TRIM9, HOXD8, IGLV1-47, P2RX2, GPHN, SLC25A29, PYY, IGHG1, RLN1, BAG5, ZMYND10, EPHA10, BRF1, BCL9, FAM110A, HOXC5, SIX4,
DHRS7, CCNK, ZNF74, RAB11FIP1, BCR, DNAAF11, PTPRA, WDR25, ACTR10, NAB2, VTI1B, CAMKK2, DAAM1, RAB30, MAPK11, REST, BMI1, TXNRD2, MNAT1, BAZ2A, UGCG, TMEM120B, DBNDD1, PEX11A, ANKRD42,
ZNF500, ATG16L2, KRT37, PIP4K2C, CDSN, ZBTB1, NR5A2, OSGIN1, PPM1A, SBF1, HOXC4, ZNF605, ARID4A, CRKL, PI4KA, SIAH2, GSC, ARID2, H2AJ, FBRS, ZNF703, CHMP4B, SETD1B, SCUBE2, RALGPS2,
COQ5, BCL7A, MBD6, AGR3, UBQLN4, PPOX, MAP3K1, TRMT5, LZTR1, ZNF552, PLEKHG3, MAPT, CHURC1, ZC3H3, STAU2, JUP, ZNF70, PLXNB2, ACOX3, CCDC87, KRTAP19-6, PARD6B, CHD4, PAPOLA, TPSG1,
ZBTB25, PARP10, MSI1, HSPB8, ZNF84, SEPTIN5, BRF2, GOLGA3, CCDC92, ATP13A2, ATP6V1D, DIP2B, NXNL2, ASH2L, PLXNA3, DNALI1, ZNF140, SETD3, THSD4, KCTD10, RUNDC1, ATP6V0A1, CPT1B, FNTB, DHX58,
SUDS3, CCNO, TCTN2, ATG2B, OLFM1, CD9, KLHL22, RNF10, RDH11, KIAA0232, AMPH, OTUD7B, EXOSC3, PHF20, SKAP1, TMEM79, PEX26, PWWP3B, MPP2, NUBPL, GFRA1, KCNC3, FANK1, FUT8, PRR13,
MINDY1, ERLIN2, IQCE, MAPKAPK5, GNAZ, RAB36, EAPP, GGA2, ZBTB46, DICER1, CELSR2, RASGRP1, NINJ1, SYT1, FCSK, ORMDL2, UPK1A, TCTN1, NPC1L1, IL20, P2RY10, STXBP5L, SLC4A10, TRPA1, TUBGCP6,
CST9, LRRC46, RAB11FIP4, ZBED4, RAMP2, FKBP4, ZNF217, MAPKAPK2, TEKT1, RSPH1, LONRF2, LSM14B, CRIP2, GNG13, MAPK1, ASCL1, BTBD6, HSPB1, SH2D3C, NBPF4, MMP11, RARA, CFAP263, ARHGDIG, SLC19A2,
TFF1, STC2, NOC4L, YPEL1, UBE3B, R3HDM2, IGSF9B, SPATA17, LDHC, IPPK, YY1, SH3GLB2, TBX1, VSTM2A, ARVCF, DLGAP4, NBPF6, HIP1R, GPR107, KLHL28, DIABLO, HDAC10, DTNA, ODAD4, DIDO1,
SEMA3C, IGLV9-49, SERPINA4, VPS37C, CAPSL, TGIF2, ARFGEF1, ZNF664, UBE2L3, METRNL, RIMS4, CCDC191, AP4M1, NUDT14, TDG, GRPR, IFT70A, SCO2, CRNKL1, SNAP29, ORAI2, TMC6, IFT88, TEKT2, HRH2,
NF1, HOXC9, MCF2L, GPR158, TSNARE1, STRN3, KRTAP5-2, ST8SIA4, SP1, WDR89, PGLYRP2, B3GNT4, PRKAB1, FBXO21, ROPN1L, IGLV3-27, SMARCC2, DIRAS2, CST5, FAM234B, TMEM121, RAB5B, PHF2, TMEM68, SDF2L1,
PLEKHH3, OGA, EP400, IGF1R, RMND1, GRINA, PIGM, VAMP4, PPM1J, ATP5MC2, EZH1, PCMTD1, HYDIN, TSPAN31, ABCA2, BNIPL, PRPF40B, TPM3, IFT81, KRT19, LRFN1, SACK1H, HHAT, NOS1AP, SEPSECS,
SCRIB, MYL6, LMBR1L, USP18, CDKN1B, GTF2IRD2, TBC1D9, COMMD3, ARID4B, PGS1, TMEM64, RHOT1, ZSWIM5, ABLIM2, DGCR6L, TUBA1A, PACS2, SUSD3, USP30, PYROXD1, GTF2IRD2B, WBP11, COASY, STRBP, SOCS2,
ABHD12B, ALG12, KCTD3, INSM1, ASB13, WSB2, RHOT2, KIF3B, RNF170, ZMYND11, SH3BP5L, PLEKHA6, IGSF8, RTN1, MGRN1, WWP1, GMEB2, BTBD9, IRF2BP2, LMX1B, SLC24A3, KNDC1, BCL2L1, SPMAP2, STK35,
VCPIP1, PTPRT, BCAS4, CDC20B, ADRA2A, SYNPO2, FGB, PDZK1, REEP1, PRR12, SOS2, KBTBD7, TRAF5, HMX2, ATP1A3, KRT13, MAP6D1, CHST8, IFT122, YTHDF3, CBFA2T2, DNAI7, MCUB, TDRD7, EXOC5,
CIAO3, VPS25, CDC50B, MPPED2, METRN, RCOR3, GP2, IRGQ, ADNP, ARL8A, ETNK2, ULK1, G6PC3, ZMYM2, LRTM2, HOXC10, LRRC27, SOCS3, THAP7, NAT1, FRS2, MORN3, DDX51, TMED2, KIFC2,
ASB8, KCNH2, B4GALNT3, PRDM4, EFNA2, EGFL7, IFT70B, ZNF772, SNRPB2, ZNF623, MYO1D, MACROD2, RBM24, ARC, EGR3, PPP1R3D, CELSR1, ZNF341, H1-10, MXRA5, SPRYD3, AK7, ACVR1B, IDUA, EP400P1,
YWHAZ, CPEB2, STAT2, CAMK2B, IFI35, BRD3, NPEPPS, STC1, ADD1, MCCC2, IGFBP2, CDON, ZC3H10, USP41P, SLC27A4, GMFB, KIF5A, PDGFB, PIGH, ELOVL2, MX1, KIF3A, PPP1R16A, DGKQ, GAK,
TMEM128, SIX1, DOK7, SERPINA3, ATP8A2, TFAP2C, VPS33A, ZNF676, CLSTN3, H2BC5, ZNF417, WNK1, UBE2W, SPA17, SNX6, PAN3, FKBP3, NCAPH2, RTN4R, EXOC1, FOXN4, PCGF3, SEPTIN8, SOX12, SNAI3,
GRIK3, SMAD7, BMP8B, RETREG1, EIF4EBP1, PDPK1, KATNIP, HBA1, ADAR, POLR3F, MDH1B, EIF2S1, STRN4, KRT18, MLYCD, MED28, FOXJ1, IQGAP3, VAMP2, PSENEN, UBTF, DYNC2I1, ATP6V1H, UBR5, SPIN3,
SECISBP2, TOP3B, SOX4, COMMD7, CAMP, SS18L1, IGSF9, GTF2E1, SRP54, ZBTB41, UBN1, JUND, ATP6V0C, BECN1, DAZAP2, TLE1, SPATA18, COX6C, PTGER2, SLC66A3, RASL12, IRF5, CASP6, DRC7, SPAG16,
KTN1, UBOX5, ZSWIM1, PAQR6, ZNF548, BBS2, SCNN1B, VAV2, TMEM63B, PAQR4, TMEM106A, DRC3, MAPK8IP2, RBM15B, SP110, DUSP16, PYCR3, CHMP6, ENO2, SERPINA5, ABCC13, NPDC1, SCYL2, BRSK1, WWP2,
PSKH1, TBCA, PGBD2, ELMO2, WFS1, MED15, ARL6IP1, CHCHD7, TCF24, CSNK2A1, ENTPD8, EARS2, SEC23B, DNAJC14, NUMA1, ARHGAP4, OPLAH, LARP7, XKR9, ARF3, NEK10, ERBB3, PEX5L, MED7, PUS1,
ZNF665, RNF212, HS6ST3, GATA5, HOXD3, ATP6V1G1, ZNF419, ABAT, IFIT1, CBX4, PPP1R12A, SFXN2, CRELD2, OR4N2, ARPC3, PALS1, ADM2, EXOC8, ENAH, ST3GAL1, ZNF606, OPRL1, TPPP3, ZNF264, OGFR,
OR56B1, PPP1R15B, ZNF541, IGLC1, EME2, RASL11B, PALM, LIG3, RNF157, MEIS3, LMCD1, SLC16A6, DUSP8, IL19, CYP2B6, NIN, SENP7, BBS5, ZBTB12, ABHD12, MUC5B, EIF2B1, OR2A7, SEMA6B, GFUS,
SLC39A6, TRAM1L1, KLHL12, CLIP1, ZNF701, CMYA5, CISH, PSMA3, UBQLN1, COX6A1, RAB40C, RP1, PTGES3, FLVCR1, TCEAL4, H3-3A, VPS28, DGCR6, MIDN, BOK, PARP12, SEMA4G, FANCF, AFF3, PLAG1,
DSTN, RGL2, ZIK1, PSG9, LENG1, TRIM11, GZF1, SLC26A11, AMFR, KCNQ1, EFNA3, KRT8, RBCK1, DNAJC1, IFI6, TBR1, IGLV5-37, TAPBPL, PLPBP, RASSF7, IL24, TATDN3, ARID3A, DRC10, CBFA2T3,
ZBTB7A, KIAA0040, UBAP2L, MUC19, AP1G1, ZNRF2, FAM53A, GDI1, OR4K2, GIMAP2, TERF1, GPR68, S100A11, VPS16, GPR37L1, DTX3, ZBTB10, ZBTB39, UVRAG, NCOA5, SLC20A2, ACADS, RNF187, FGFR3, PPP2R5A,
ASB6, RGS19, MDM4, PRORP, REPIN1, DRC2, CNTNAP2, STARD10, TRAFD1, ARHGEF17, NFKBIA, ZNF667, IER5L, ARMCX6, USP29, GNPNAT1, NECTIN4, RGS11, UHMK1, GTPBP2, KLHDC9, COPS7A, GGNBP2, ITFG2, PIGO,
CSNK1D, BSPRY, CGA, PCF11, JAM3, RNF123, ZNF512B, SOCS4, ZMYM5, ZBTB9, IGHE, HLA-DRA, KCTD15, HSBP1, GPAA1, VN1R1, NRG3, ACOT4, NRSN2, RSPO4, AMBP, KIFAP3, FLT3, PCP2, IGFBP4,
MED22, EEIG1, MSX2P1, SYNGR3, DLX3, MPZL3, RIBC1, SBNO1, TRABD, DGCR8, ZNF534, SHC2, HECTD1, ZNF287, DNAI1, UBE2I, ING4, HSPA1A, ZNF281, ARHGEF5, KRT10, CNOT6L, ATRN, CCDC78, GABPAP1,
KCNK5, TMEM160, SYTL2, UNC119B, ZNF766, LRGUK, RB1CC1, CXXC5, IRF7, RAD23B, ZC3H12A, CDK9, PAFAH1B3, ZNF19, SLAIN1, GOLGA2, CNTFR, RNASE2, TOX4, CLK2, SERTAD4, MTA1, EVL, RIT1, ZDHHC17,
OR5J2, RBM12B, ZNF263, RSRC2, CCDC57, PSG4, HSD17B8, CCNT1, TFF3, PLEKHA4, CDYL2, RFNG, AGPAT2, GATA4, MBIP, ADIPOR2, OAS3, SBK1, NBR2, DYNLL1, TSPAN9, ASCL4, NLGN4Y, DOK4, ZNF783,
PEBP1, RIPOR1, TAF9B, PHETA1, NBEA, IDH2, VPS50, LNX2, DGKZ, PAK4, NANOS1, ZFYVE28, GNPTG, CLCN7, WDR26, ABHD11, FRMD8, ZNF470, EML1, RAPGEFL1, FUT1, CRAMP1, NEK2, DHFR2, CCDC74A,
TUBA1B, ATXN7L3, BRAP, MXRA8, PSG3, CACNG4, MIER3, TBC1D24, MRTFB, FBXL6, NUDCD3, LMTK1, COPS5, SPATA20, CLK2P1, SCN1B, DHRS7B, NFE2, CREBBP, RASEF, CDH1, DNAJB6, PACSIN1, ZNF337, MPP3,
AGBL4, ANXA9, STYX, CBLN1, MYEF2, SEMA3F, GLI4, EBF4, VEZF1, SLC26A1, SMG7, ZNF805, FOXK2, BAZ1A, OR10H1, ZNF418, COG7, ENDOD1, IRF6, FARP1, ZNF160, CCDC97, CACNB3, SEC24B, SBNO2,
MAST3, ZNF304, DAPK2, AMN1, LMTK3, SEC16A, DHTKD1, RALGPS1, ZNF26, DAGLA, TAS2R7, RERG, CBX2, ZNF134, GATAD2B, ELOC, EMX1, TSNAX, ZNF687, ZKSCAN2, CNTN4, CHCHD6, NCSTN, ATP6V1C1, ZSCAN18,
ADGRG3, COPZ1, EPB41L1, MED13L, NR1D1, GFER, NUDT4, SNX24, TMEM164, CCDC85A, FRG1, BLOC1S1, SRPK2, PARP9, NAP1L4, MKRN1, CMAS, GPR137C, HEY2, LZTS2, ZC3H11A, PYM1, NHERF1, SHROOM2, ZNF28,
AGGF1, HDAC5, SYTL5, MPV17L, SSBP4, TRIM8, PFDN5, APPL2, FBXO33, KIF1A, ARL6IP4, PPP2R2C, TBC1D20, CTXN1, INTU, SLC1A2, OAS1, GEMIN8, ZNF773, LCMT2, ZNF582, WDR90, ST8SIA6, PEX19, VIRMA,
TMED4, ZNF329, DUSP3, SAMD4B, ZNF618, COG2, TFAP2A, KCND3, DCP1B, GTF2I, CENPB, WDR37, NFATC1, CCDC40, PGM5, FAHD1, SVOPL, GPSM1, ZNRF1, PDLIM3, MIA2, ZNF17, CACNG1, FGF7P2, PRPF6,
KRT15, CA12, SLC2A4RG, ZNF780A, PTPN1, PDZD7, ADCK5, CASQ1, TUFT1, GLUL, CCR7, OAS2, TMCO2, DHX29, PLA2G12A, STK31, DHX8, MARCHF1, IFIT5, HOMEZ, FNTA, BEX4, DALRD3, IRF8, RBM11,
CCDC83, MESP2, UNK, TNNT1, ALDOA, GCH1, MRPS26, FECH, ABCA4, PRKD2, MAFA, MEF2D, ATF6, CABLES2, ZNF471, CDS2, KIF12, RNASEL, XRN2, YTHDF1, RPL36AL, DPP10, TASP1, KRTAP5-1, KIAA0513,
LRRC26, UGT2B11, ZNHIT3, B3GAT1, DARS2, NELL2, TBC1D19, SAMD10, SNRPB, KCNK6, ANAPC2, ANKRD46, RRAS, OR5T1, COMMD10, OASL, WDR24, LHX1, HCN2, MPND, GNAQ, KRT38, LIN37, NCOA6, STUB1,
SUSD4, YBX2, KLHL9, NLGN4X, PUF60, TROAP, NSF, ATP6AP1, DAPK3, PPP4C, CD81, EXOC6, BAHD1, KLHL11, C1QTNF6, DYNLRB1, NKIRAS2, DENR, WDR19, RABL3, PSEN2, EPS8L1, ZNF467, ZNF175, CCDC24,
BICDL1, NME5, KIF26B, MED12L, TUBA3C, VEZT, SMTNL2, TRIAP1, HDAC11, LRRC23, ODF2, TEDDM1, NOXA1, ZNF641, KCNK1, UBE2NL, CNGA4, SLC38A12, WIPF2, PEX5, BAGE2, PAX9, PSMC6, SERPINA11, TMCO1,
HLA-DQA1, ZCRB1, DOLPP1, ATP6V0E2, JMJD4, PSG8, USP7, ZFTRAF1, GDF15, DPP7, PTP4A3, ELMOD1, SLC30A1, ALG10B, SPRR3, SERPINA1, TMEM176A, LAMP1, DYRK1B, CCDC74B, MGP, UCKL1, TBK1, UNC119, GAPVD1,
EDF1, ATF3, MAGEA1, SDC4, SPIN1, KCNH3, TIMM17B, ACSS1, RARG, FRMPD3, ZNFX1, ZNF416, ZNF549, MGAM, CCDC106, TAPBP, PIH1D2, MKS1, CCDC121, ROBO2, CACNG6, NENF, LRCH4, CAP2, HTR1F,
KCNK15, ZNF211, ERGIC3, ATP2A2, MBOAT1, AHNAK, TRAPPC6B, ENTPD2, TOP1, GATA3, F7, IFNA10, APOBEC4, YY1AP1, MDGA1, PSG6, SPEF2, IFT52, SFTPA2, LACTB2, GPR27, PLEKHF2, FBXO34, RAB13, SF3B4,
SLC7A2, TLR5, OCEL1, RBM39, ESR1, RAMP1, OVOL1, LCN12, TMEM185A, CDKN1A, SNX4, MTX1, STAT1, TMEM67, RASGRF1, SETD6, PRPF39, ARF1, SPSB4, ZNF468, DBNL, TTLL9, KRTAP5-7, RND1, INPPL1,
DEF8, PEX11B, PGRMC2, LIN7B, TIMM9, PRSS8, HIC2, SALL2, KCNH1, SGPP1, NET1, EEF1A2, FAM20B, WDR38, ARTN, TARBP2, NKAPL, ARFGAP1, CRABP2, ZNF571, DIRAS1, ZSCAN1, RACGAP1, MOCS3, TMEM176B,
RHPN1, PHF11, TCHP, LPIN3, B3GNT8, KLHDC1, RAB25, FBXL16, H1-6, KRTAP5-3, PBXIP1, IQUB, HAX1, INE1, HERC6, LEMD3, MCRS1, ETNK1, CASC3, PBX2, E2F5, GPR137B, UPF2, KSR2, KMT5A,
MS4A7, TXNDC16, ZNF207, TSC2, GOSR1, KRTAP5-10, CD22, KRT33A, KNTC1, RHBDF1, SLC9D1, MDM2, MPHOSPH9, PGR, GAB1, GPS1, MANEAL, MLLT10, SIM2, TMEM183A, TMT1B, ATN1, USP35, RAB5C, KCNT1,
BCOR, WARS1, FUNDC1, PPM1K, SLC46A1, RETREG3, TM9SF4, MATN3, KCNN2, ZMAT2, PPP2R3C, KRTCAP2, ESPNP, PFKFB3, UBAP2, SYT13, LRSAM1, ZNF384, KIAA0586, OXTR, ITM2A, SERTAD3, TRPC4AP, USP46, PPP1R3F,
ALAD, DDX6, CAPS, IVL, THTPA, TCAF1, PTPN11, ZNF707, ATG16L1, CRIPAK, MTMR11, MAN1B1, GRIPAP1, SYNE2, INSR, CRMP1, ABCA3, CHD7, CASKIN1, FAM81B, PGGT1B, RIGI, ZNF517, UGT2B10, ZGPAT,
FOXJ2, ACVR2B, CYRIB, TWF1, SULT1C4, CORO7, TSC1, IDS, WHRN, RAB6A, UBFD1, ZNF71, GNB2, ZNF320, MTHFD1, TMEM141, UBE2V2, NSUN3, STAT5B, DNAI3, ZBTB45, ARHGEF11, PRLH, SPAG17, PER2,
ZNF679, PLCB1, CNOT2, AZIN1, MUC1, GRM4, MC1R, ZNF75A, TBC1D3C, ING2, APLP1, TCEAL6, NECAP1, KCNK2, DSCR4, IRX5, PBX1, CCL22, ALG10, HOXC8, PDRG1, SPAG4, TP53I13, ZXDC, ZNF765,
GON4L, TBC1D3P2, NIPSNAP3A, HGSNAT, UGT2B17, MAP3K10, NTN1, KRT80, ZFP30, TBC1D3, NUDT16L1, SEMA4C, CLSTN2, PRRG2, COQ7, SERF1A, TP53INP1, SPSB3, UTP3, GALNT6, ZFAND3, ESF1, TRIM25, ARHGDIA, MUM1,
ZNF577, GPAT4, MSTO1, VPS72, PRCC, SUZ12, TBKBP1, GNB1L, MYADM, ADCY9, STAT5A, RAB22A, ZNF776, CLDN4, ZNF347, MYRIP, CLDN3, GAMT, GCN1, PTPN3, OR4A13P, CIC, LCOR, ZNF547, PDZRN4,
MAPK12, FBXO15, DGKD, ASH1L, ABTB3, STBD1, SARDH, WASHC5, IQCK, CHD6, NOTCH1, ZNF484, CHMP5, ATP9A, ZNF250, KRT10-AS1, PTK2, CCDC88C, FAAH, YWHAB, A4GALT, ANKRD37, PIGQ, IRS1, EMID1,
ZNF83, SHARPIN, RNF4, OR4A5, SIGIRR, HSP90AB6P, DMAC2L, SYT5, WNK4, BCKDK, SP2, ARSG, KCTD13, ACADSB, CDC42SE1, BST2, CYP4F22, IGLV3-12, RYBP, SMCR5, ITGAL, BAIAP2, SMUG1, MED18, AGRN,
LRRN2, SYPL2, ZNF629, ZNF7, ZNF133, LARGE1, GOT1L1, RORC, CTPS2, JARID2, RAD21, PRAMEF14, GRIP1, DNMT3B, LCMT1, PHYHD1, USP21, ZNF516, PPP1R9A, SCAF1, TMEM120A, LRRC37B, DET1, ZNF780B, ARL3,
ARSD, SPINT1, RAB15, SMG5, SATL1, OR2L1P, ZNF143, CLXN, ZNF16, EN2, TTC21A, GALC, ENSA, REM2, POGZ, TYW2, CAMTA1, CTBP1, SYDE2, SMARCD1, LRP2BP, DCDC2, MAZ, WIF1, ZER1,
PLXNB3, SUMO2, VPS39, TMTC4, RASA4, CNNM4, PRLR, CBX8, MAST4, PRCD, OR6K3, LRRC56, KRTAP5-5, SOCS7, RBM15, FNBP1, NSL1, CS, CGN, BMP8A, RREB1, DENND2D, VPS13B, SIRT7, BAX,
KRT31, SLC16A3, COMT, MON2, PHLDA3, HEXIM1, TCF7L2, TSG101, NKX2-4, COG6, CYP2E1, ADRA2C, RBM33, SCCPDH, PALLD, KRAS, APBA1, FSIP1, DEGS2, MTHFSD, RAC1, SNTA1, USP5, ANXA6, GPRC5A,
MAP2K6, PSME1, CIBAR2, GSK3A, HAGHL, NAPA, USP2, SLC35E3, CNTD1, PEX12, TJP3, FUT2, HSFX1, ZFP28, ATXN2L, ISG15, SLC25A10, FBXO16, MLF1, NUCKS1, NBPF22P, TSPAN4, PLAC1, TP53BP2, BGLAP,
HLA-DRB5, PDCD4, PYCR1, OR2A2, TOB1, RAMAC, TYW1, NUB1, SLC38A6, SSTR5, USP6NL, CATSPER2, RAB1B, OR10G6, CD46, RPP38, ZNF749, DTX3L, TEF, LETM1, OR56A1, USP12, FOXK1, SLC12A7, BBS10,
AP2B1, ZNF251, PKP3, RAB2A, ATP9B, RNPEP, HACD3, BEX5, NTAN1, ATRIP, ZNF607, ITM2B, ATXN2, DLG3, CYB5R1, ZNF708, TSPYL5, OR51S1, PRKAR1A, GRTP1, BLTP2, WBP2, HEATR4, ACBD7, TSC22D4,
PTPA, UNKL, EIF4E3, LGALS8, DYNLT3, LYPLA1, WASHC3, ABHD13, NEK11, PLEKHG4, LRRC24, KRABD5, RBPJ, ADAMTSL5, C1QL4, MMP15, RPH3AL, TSR2, TRPS1, HSDL1, MAN2B2, NHSL3, NTRK3, LAPTM4B, PLPP6

Gene set: BT483
